Gene set: TG(18:1(9Z)/22:5(7Z,10Z,13Z,16Z,19Z)/22:1(13Z))
Species: Homo sapiens
Database: Harmonizome dataset HMDB Metabolites of Enzymes
Link: http://www.hmdb.ca/metabolites/HMDB50244
Set type: metabolite
Association: protein-metabolite associations by manual literature curation
Measurement: association by literature curation

Genes (34):
SLC27A1, APOA4, P4HB, PNLIP, APOB, DGAT1, MOGAT3, CPT1B, APOA1, CETP, LIPF, CES1, PNPLA4, APOE, LIPC, MGLL, LIPA, PNLIPRP2, PNPLA3, MOGAT2, APOA5, CEL, LIPE, CPT2, CPT1A,
LPL, APOC3, MTTP, MOGAT1, CD36, PLB1, DGAT2, PNLIPRP1, LIPG
